CSNK1A1 (casein kinase 1 alpha 1)
Homo sapiens, KEA3, PTMsigDB library

Content: substrates from PTMsigDB

Substrates (43):
APC ATF1 BACE1 CARD11 CDC25A CDH1 CDK5 CREB1 CTNNB1 CTPS2 DEPTOR ECE1 EIF6 ERG FADD FOXG1 FOXO1 FOXO4 HNRNPC IFNAR1 JADE1 KCNIP3 KDM1A LGALS3 LRP6
MDM4 NFAT5 NFATC3 PHLPP1 PRKN RAPGEF2 RELA RHOB SLC4A1 SNCA SQSTM1 TARDBP TP53 TUT1 VHL YBX1 YWHAQ YWHAZ
